16317158-Table3
Homo sapiens, Harmonizome dataset GeneSigDB Published Gene Signatures

Study: PMID:16317158
Link: http://genesigdb.org/genesigdb/signaturedetail.jsp?signatureId=16317158-Table3
Set type: PubMedID
Association: gene-PubMedID associations by PubMedID of publication reporting gene signature
Measurement: association by data aggregation

Genes (9):
AKR1C2, CA9, AKR1C1, GSTK1, CCN4, PPARA, TGFB1, AKR1C3, BMP6
